# branching morphogenesis of an epithelial tube

Organism: Rattus norvegicus
Source: Gene Ontology annotations
Aspect: biological process
Evidence codes: IEA electronic annotation; IMP mutant phenotype; ISO sequence orthology; ISS sequence or structural similarity

The process in which the anatomical structures of branches in an epithelial tube are generated and organized. A tube is a long hollow cylinder.

Genes annotated directly (9):
- Casr (calcium-sensing receptor): involved in, IMP PMID:20117086
- Fgf10 (fibroblast growth factor 10): involved in, IEA; ISO
- Lama5 (laminin subunit alpha 5): acts upstream of or within, ISO | involved in, IEA
- Mgp (matrix Gla protein): involved in, IMP PMID:15136295
- Pak1 (p21 (RAC1) activated kinase 1): involved in, ISS; IEA; ISO
- Pkd1 (polycystin 1, transient receptor potential channel interacting): involved in, IEA; ISO
- Pkhd1 (PKHD1 ciliary IPT domain containing fibrocystin/polyductin): acts upstream of positive effect, ISO
- Rasip1 (Ras interacting protein 1): involved in, IEA; ISO
- Shh (sonic hedgehog signaling molecule): acts upstream of or within, ISO | involved in, ISS; IEA

Genes annotated directly: acts upstream of or within, ISO (23):
B4galt1 Bmp7 Clic4 Dicer1 Egf Gdf7 Gli2 Gli3 Hnf1b Igf1 Kdr Mmp14 Mycn Nkx3-1 Notch1 Ppp1ca Pxn Sema5a Spry2 Timeless Vegfa Wnt4 Wnt9b

Genes annotated directly: involved in, IEA (4):
- Lama1 (laminin subunit alpha 1)
- Ihh (Indian hedgehog signaling molecule)
- Tie1 (tyrosine kinase with immunoglobulin-like and EGF-like domains 1)
- Tek (TEK receptor tyrosine kinase)

Genes annotated directly: involved in, ISO (4):
Met, Mks1, Slit2, Tmem67

Further genes annotated to more specific terms (131):
- Msx2 (msh homeobox 2)
- Ccl11 (C-C motif chemokine ligand 11)
- Mir15b (microRNA 15b)
- Tmem59l (transmembrane protein 59-like)
- Pspn (persephin)
- Dlg1 (discs large MAGUK scaffold protein 1)
- Ctnnbip1 (catenin, beta-interacting protein 1)
- Csmd1 (CUB and Sushi multiple domains 1)
- Ddr1 (discoidin domain receptor tyrosine kinase 1)
- Btrc (beta-transducin repeat containing E3 ubiquitin protein ligase)
- Sfrp2 (secreted frizzled-related protein 2)
- Gbx2 (gastrulation brain homeobox 2)
- Bmp2 (bone morphogenetic protein 2)
- Ptch1 (patched 1)
- Hoxa5 (homeo box A5)
- Foxc2 (forkhead box C2)
- Areg (amphiregulin)
- Bmp4 (bone morphogenetic protein 4)
- Ctnnb1 (catenin beta 1)
- Esrp1 (epithelial splicing regulatory protein 1)
- Dll4 (delta like canonical Notch ligand 4)
- Ahr (aryl hydrocarbon receptor)
- Lhx1 (LIM homeobox 1)
- Esr1 (estrogen receptor 1)
- Sema3e (semaphorin 3E)
- Col4a1 (collagen type IV alpha 1 chain)
- Fgfr2 (fibroblast growth factor receptor 2)
- Esrp2 (epithelial splicing regulatory protein 2)
- Ctsz (cathepsin Z)
- Wnt1 (Wnt family member 1)
- Stk4 (serine/threonine kinase 4)
- Csf1 (colony stimulating factor 1)
- Flt1 (Fms related receptor tyrosine kinase 1)
- Nrarp (Notch-regulated ankyrin repeat protein)
- Eya1 (EYA transcriptional coactivator and phosphatase 1)
- Nfatc4 (nuclear factor of activated T-cells 4)
- Cxcl12 (C-X-C motif chemokine ligand 12)
- Tgfb1 (transforming growth factor, beta 1)
- Fgf1 (fibroblast growth factor 1)
- Nfatc3 (nuclear factor of activated T-cells 3)
- Acvr1 (activin A receptor type 1)
- Pml (PML nuclear body scaffold)
- Hoxd11 (homeobox D11)
- Tbx2 (T-box transcription factor 2)
- Vdr (vitamin D receptor)
- Ext1 (exostosin glycosyltransferase 1)
- Src (SRC proto-oncogene, non-receptor tyrosine kinase)
- Gdf2 (growth differentiation factor 2)
- Ednra (endothelin receptor type A)
- Dag1 (dystroglycan 1)
- Kdm5b (lysine demethylase 5B)
- Rspo2 (R-spondin 2)
- Med1 (mediator complex subunit 1)
- Celsr1 (cadherin, EGF LAG seven-pass G-type receptor 1)
- Gzf1 (GDNF-inducible zinc finger protein 1)
- Tbx20 (T-box transcription factor 20)
- Pgf (placental growth factor)
- Ilk (integrin-linked kinase)
- Etv4 (ETS variant transcription factor 4)
- Eng (endoglin)
- Tnc (tenascin C)
- Lrp6 (LDL receptor related protein 6)
- Gna13 (G protein subunit alpha 13)
- Phb2 (prohibitin 2)
- Foxa1 (forkhead box A1)
- Hmga2 (high mobility group AT-hook 2)
- Notch4 (notch receptor 4)
- Hs3st3a1 (heparan sulfate-glucosamine 3-sulfotransferase 3A1)
- Kras (KRAS proto-oncogene, GTPase)
- Rbm15 (RNA binding motif protein 15)
- Gpc3 (glypican 3)
- Plxnd1 (plexin D1)
- Ncoa3 (nuclear receptor coactivator 3)
- Hoxa11 (homeobox A11)
- Nfatc1 (nuclear factor of activated T-cells 1)
- Lef1 (lymphoid enhancer binding factor 1)
- Pax8 (paired box 8)
- Yap1 (Yes1 associated transcriptional regulator)
- Smad4 (SMAD family member 4)
- Tcf21 (transcription factor 21)
- Dchs2 (dachsous cadherin-related 2)
- Foxd1 (forkhead box D1)
- Nkx2-1 (NK2 homeobox 1)
- Rdh10 (retinol dehydrogenase 10)
- Hhip (Hedgehog-interacting protein)
- Adamts16 (ADAM metallopeptidase with thrombospondin type 1 motif, 16)
- Epha2 (Eph receptor A2)
- Pax2 (paired box 2)
- Slc12a2 (solute carrier family 12 member 2)
- Fgf8 (fibroblast growth factor 8)
- Hs3st3b1 (heparan sulfate-glucosamine 3-sulfotransferase 3B1)
- Greb1l (GREB1 like retinoic acid receptor coactivator)
- Wnt6 (Wnt family member 6)
- Tgfbr2 (transforming growth factor, beta receptor 2)
- Spry1 (sprouty RTK signaling antagonist 1)
- Hhex (hematopoietically expressed homeobox)
- Gdnf (glial cell derived neurotrophic factor)
- Srf (serum response factor)
- Foxa2 (forkhead box A2)
- Bcl2 (BCL2, apoptosis regulator)
- Lrp5 (LDL receptor related protein 5)
- Sall1 (spalt-like transcription factor 1)
- Wnt5a (Wnt family member 5A)
- Myc (MYC proto-oncogene, bHLH transcription factor)
- Edn1 (endothelin 1)
- Pbx1 (PBX homeobox 1)
- Cxcr4 (C-X-C motif chemokine receptor 4)
- Sox9 (SRY-box transcription factor 9)
- Pgr (progesterone receptor)
- Tbx3 (T-box transcription factor 3)
- Pitx2 (paired-like homeodomain 2)
- Foxf1 (forkhead box F1)
- Cited1 (Cbp/p300 interacting transactivator with ED-rich tail 1)
- Cd44 (CD44 molecule)
- Wt1 (WT1 transcription factor)
- Ar (androgen receptor)
- Npnt (nephronectin)
- Dchs1 (dachsous cadherin-related 1)
- Ctsh (cathepsin H)
- Vangl2 (VANGL planar cell polarity protein 2)
- Mir16-2 (microRNA 16-2)
- Dspp (dentin sialophosphoprotein)
- Dlg5 (discs large MAGUK scaffold protein 5)
- Tfap2c (transcription factor AP-2 gamma)
- Fat4 (FAT atypical cadherin 4)
- Six1 (SIX homeobox 1)
- Sox2 (SRY-box transcription factor 2)
- Agt (angiotensinogen)
- Fgf2 (fibroblast growth factor 2)
- Nrp1 (neuropilin 1)
- Tmtc3 (transmembrane O-mannosyltransferase targeting cadherins 3)

Identifier: GO:0048754
Parent terms: is a tube morphogenesis; is a morphogenesis of a branching epithelium; part of epithelial tube morphogenesis
Child terms with annotated genes: branching involved in blood vessel morphogenesis (38); branching involved in ureteric bud morphogenesis (52); epithelial tube branching involved in lung morphogenesis (35); branching involved in mammary gland duct morphogenesis (27); branching involved in lymph vessel morphogenesis (2)
